# Kinin Kallikrein pathway

Organism: Homo sapiens
Source: Harmonizome dataset WikiPathways Pathways 2024
Set type: pathway
Association: protein-pathway associations from curated pathways
Measurement: association by literature curation

Genes (7):
- BDKRB1 (bradykinin receptor B1)
- BDKRB2 (bradykinin receptor B2)
- CPN1 (carboxypeptidase N subunit 1)
- F12 (coagulation factor XII)
- KLKB1 (kallikrein B1)
- KNG1 (kininogen 1)
- SERPING1 (serpin family G member 1)

Link: https://www.wikipathways.org/pathways/WP5089.html
